Organism: Homo sapiens
Source: Enrichr library PheWeb 2019
Set type: genes mapped to variants associated with a trait
Resource: http://pheweb.sph.umich.edu/

Genes (29):
CUL4A, TSBP1, BTNL2, HLA-DRA, PCDH17, HTR4, MICB, CUL2, SLC8B1, ADAM29, HLA-DRB1, NR2F1, PCID2, SFSWAP, RASAL1, CWH43, SERPINA1, SAMM50, SLITRK5, SPAG16, NDUFV2, DSEL, HLA-DRB5, PNPLA3, RREB1,
MREG, ADGRL3, ST3GAL5, TIPARP

Gene set: Cirrhosis of liver without mention of alcohol
